Organism: Homo sapiens
Source: Harmonizome dataset COMPARTMENTS Text-mining Protein Localization Evidence Scores
Set type: cellular component
Association: protein-cellular component associations from automated text-mining of biomedical literature
Measurement: association by text-mining

Genes (126):
KIF23 AURKB INCENP RACGAP1 ECT2 ANLN PRC1 PLK1 KIF20A CENPE KIF4A CDCA8 BIRC5 PLEKHG6 CDK1 KLHL13 KLHL9 AURKC KRT4 KIF18A CCDC69 BUB1B CDC14A KATNB1 ARHGAP1
ESPL1 PLK2 CENPF LZTS2 SHCBP1 STK31 CIB3 KIF14 YPEL5 MAP4 KLHL22 ARL8A DSN1 GAS2L3 NAT14 CEP55 PBK SNAPC2 SVIL CGGBP1 TBCCD1 KIF12 ARHGAP18 STARD13 DLGAP5
H3-7 MAP2 H3-3B H3-3A MAPT BUB1 TEKT1 TPX2 RANBP10 KIF11 TEKT2 KLHL21 MAD1L1 CDC20 CCNB1 CSPP1 NUF2 MAPRE1 SEPTIN12 NUMA1 CCP110 DCTN1 MYL12A CEP57 CENPB
MAD2L1P1 SSNA1 KCNJ11 NBL1 SKA3 CNTLN KIFC3 ZW10 TUBA1A NUSAP1 NDC80 CUL3 SPAST VAMP8 SEH1L RANBP9 ANXA11 SEPTIN3 RIC8A PPP1R7 CENPS MAD2L1 SEPTIN5 FMN2 HFM1
CLASP1 SPAG5 ZWILCH STIL FMN1 STRA8 GAS2 PTTG1 LATS2 LIMK2 PLK3 KIF3B RTKN ARPC3 SEPTIN2 PCNT DNAH14 DNAH12 KIF2A RUVBL2 DNAH5 SEPTIN6 DYNC1H1 FZR1 MCPH1
APOLD1

Set: spindle midzone
The area in the center of the spindle where the spindle microtubules from opposite poles overlap. (Gene Ontology, GO_0051233)
